Organism: Drosophila melanogaster
Source: Alliance of Genome Resources curated wild-type expression

Genes expressed here (1):
- Octbeta1R (Octopamine beta1 receptor): (pupal stage P6, in situ reporter) PMID:31681838; (prepupal stage P4, in situ reporter) PMID:31681838; 4 more

Structure: antennal lobe commissural pioneer interneuron
Developing neuron of the late larva/pupa that pioneers a commissure between a bilateral pair of antennal lobes (Kaur et al., 2019).
Identifier: FBbt:00052563
Synonyms: antennal lobe cPIN
Parent terms: is a developing neuron; part of pupa
Child terms with annotated genes: antennal lobe lateral commissural pioneer interneuron (1); antennal lobe medial commissural pioneer interneuron (1)
